decreased triglyceride level
Rattus norvegicus, Rat Genome Database, Mammalian Phenotype annotations

reduced concentration of naturally occurring esters of three fatty acids and glycerol; triglycerides are widespread in adipose tissue, commonly circulate in the blood in the form of lipoproteins, and are involved in the process of bidirectional transference of adipose fat and blood glucose with the liver

Identifier: MP:0005318
Synonyms: low triglyceride level; reduced triglyceride level
Parent terms: is a abnormal triglyceride level; is a decreased lipid level
Child terms with annotated genes: decreased circulating triglyceride level (5); decreased liver triglyceride level (1)

Genes whose perturbation gives this phenotype (1):
- Cfb (complement factor B): PMID:28739975

Further genes annotated to more specific terms (5):
- Angptl8 (angiopoietin-like 8)
- Dpp4 (dipeptidylpeptidase 4)
- Htr7 (5-hydroxytryptamine receptor 7)
- Lrrk2 (leucine-rich repeat kinase 2)
- Zbtb16 (zinc finger and BTB domain containing 16)
